GO term: RNA polymerase complex
Species: Xenopus tropicalis
Database: Gene Ontology annotations
Description: Any complex that possesses RNA polymerase activity; generally comprises a catalytic subunit and one or more additional subunits.
Identifier: GO:0030880
Synonyms: multisubunit RNA polymerase
Parent terms: is a transferase complex, transferring phosphorus-containing groups; is a intracellular protein-containing complex
Child terms with annotated genes: DNA-directed RNA polymerase complex (78); RNA-directed RNA polymerase complex (2)
Aspect: cellular component
Evidence codes: IEA electronic annotation

Genes annotated directly (2):
- crcp (CGRP receptor component): part of, IEA
- polr2d (polymerase (RNA) II (DNA directed) polypeptide D): part of, IEA

Further genes annotated to more specific terms (78):
nedd4, LOC493382, polr2i, taf5l, polr2l.2, taf2, polr2h, ccnh, polr3d, gtf2f2, sirt5, polr3gl, polr2f, gtf2e1, polr2a, leo1, taf4, polr2l, pola1, rtf1, taf10, cdc73, znfx1, taf6, polr2b,
polr3a, ctr9, taf3, taf5, tbp, polr2j, taf12, taf8, paf1, gtf2h1, gtf2e2, cdk7, prim2, polr3g, polr3e.2, polr1b, polr2m, gtf2h4, gtf2a1, skic8, taf13, polr3c, polr1e, mmd, gtf2h5,
taf11, polr2k, polr1a, taf4b, gtf2h2, mnat1, polr1c, polr2e, polr3f, gtf2a1l, polr3h, znfx1.2, pola2, prim1, gtf2a2, taf9b, taf1, gtf2f1, taf7L, gtf2h3, polr3e, ercc3, taf6l, polr3k, polr2c,
polr3b, polr2g, gtf2e1.2
